# dendritic shaft

Organism: Mus musculus
Source: Gene Ontology annotations
Aspect: cellular component
Evidence codes: IBA biological aspect of ancestor; IDA direct assay; IEA electronic annotation; ISO sequence orthology; ISS sequence or structural similarity

Cylindric portion of the dendrite, directly stemming from the perikaryon, and carrying the dendritic spines.

Genes annotated directly (24):
- Abi3 (ABI family member 3): located in, ISS (part of hippocampal neuron)
- Arhgef2 (Rho/Rac guanine nucleotide exchange factor 2): located in, IDA PMID:15996550
- Cacna1c (calcium channel, voltage-dependent, L type, alpha 1C subunit): located in, IDA (part of interneuron; part of hippocampus) PMID:15090038; IDA (part of pyramidal neuron; part of hippocampus) PMID:15090038; IDA (part of GABAergic neuron; part of hippocampus) PMID:15090038; IDA (part of glutamatergic neuron; part of hippocampus) PMID:15090038
- Cnih2 (cornichon family AMPA receptor auxiliary protein 2): located in, ISS; ISO
- Cnih3 (cornichon family AMPA receptor auxiliary protein 3): located in, ISS; ISO; IEA
- Cript (cysteine-rich PDZ-binding protein): located in, ISS; ISO
- Cyth2 (cytohesin 2): is active in, IDA PMID:30151872
- Dbn1 (drebrin 1): is active in, IBA | located in, ISO
- Gipc1 (GIPC PDZ domain containing family, member 1): located in, IDA PMID:16819522
- Gper1 (G protein-coupled estrogen receptor 1): located in, ISS; ISO
- Gsk3b (glycogen synthase kinase 3 beta): located in, IDA PMID:12805290
- Inpp5j (inositol polyphosphate 5-phosphatase J): located in, IDA PMID:16280363
- Jph4 (junctophilin 4): located in, IDA (part of cerebellar cortex) PMID:17347645
- Kirrel1 (kirre like nephrin family adhesion molecule 1): located in, IDA (part of pyramidal neuron; part of hippocampus CA1) PMID:16874800; IEA
- Kirrel3 (kirre like nephrin family adhesion molecule 3): located in, IDA (part of pyramidal neuron; part of hippocampus CA1) PMID:16874800; IEA
- Map2 (microtubule-associated protein 2): located in, IDA PMID:15996550; ISO
- Mpp2 (membrane protein, palmitoylated 2 (MAGUK p55 subfamily member 2)): located in, IDA PMID:26880549
- Prkar2b (protein kinase, cAMP dependent regulatory, type II beta): located in, IDA (part of hippocampal neuron) PMID:24464040
- Psen1 (presenilin 1): located in, IDA PMID:12805290
- Rtn4r (reticulon 4 receptor): located in, IDA PMID:22325200
- Sez6 (seizure related gene 6): is active in, IBA | located in, IDA PMID:18031681
- Slc12a5 (solute carrier family 12, member 5): located in, IDA PMID:19307176; IDA (part of CNS neuron (sensu Vertebrata)) PMID:19307176
- Syndig1 (synapse differentiation inducing 1): located in, ISS; ISO; IEA
- Syngap1 (synaptic Ras GTPase activating protein 1 homolog (rat)): located in, IDA (part of CNS neuron (sensu Vertebrata); part of barrel cortex) PMID:16452659

Genes annotated directly: located in, ISO (38):
Abi3bp Akap5 Arpc2 Asic1 Baiap2 Cacna1b Chrna7 Ctnnb1 Cttn Dlg3 Drd1 Drd4 Exoc4 Flna Fubp3 Gria1 Gria2 Gria3 Grip1 Grip2 Grk2 Grk3 Grm4 Grm5 Grm7
Homer1 Hspa5 Ilk Kcna4 Map1a Nlgn1 Nsf Ntsr2 Slc1a1 Slc1a2 Slc8a1 Whrn Zmynd8

Genes annotated directly: located in, ISO; IEA (15):
Epha4, Gabbr1, Hcn1, Hcn2, Hspa8, Htr2a, Lpar1, Lzts1, Negr1, Nlgn2, Ntsr1, Prex1, Rgs7bp, Stau2, Zfp804a

Identifier: GO:0043198
Parent terms: is a cellular anatomical structure; part of dendrite
